Organism: Rattus norvegicus
Source: Gene Ontology annotations
Aspect: biological process
Evidence codes: IEA electronic annotation

Genes annotated directly: involved in, IEA (4):
Ar, Prss37, Prss58, Prss59

Further genes annotated to more specific terms (115):
Abcb1a Acvr1b Adam7 Ago2 Akap1 Ankrd31 Apela Aurka Bnc1 C1qbp Cacna1h Camk2b Ccdc87 Ccr6 Cdc20 Cdc25a Cdc25b Cdk1 Cdk2 Cdk7 Cfap69 Cftr Cib1 Cited2 Cpeb1
Ctnnb1 Cyp51 Dazl Defb1 Dhx37 Dmrt1 Drd4 Ednrb Eif2s3y Eif4g3 Fam170b Gdf9 Gja1 Glra1 Hdac2 Hdac4 Hyal3 Igf1r Il18 Inhba Inhbb Insr Iqcf1 Irgc Lfng
Lhfpl2 Mapk15 Mastl Meioc Meiosin Mfn2 Msx1 Msx2 Npm2 Npr2 Nr5a1 Ooep Or4m1 Ovol1 Oxt Oxtr P2ry1 P2ry2 Park7 Pde3a Pde5a Piwil2 Pla2g10 Plb1 Plcb1
Prdm14 Prdm9 Prkar2a Ptgdr Ptgdrl1 Ptger4 Rad51ap1 Rbm46 Retn Rnase10 Rnase9 Runx1 Sema3a Shh Sirt2 Smurf2 Sox9 Spdya Src Sry Sry3b2 Stra8 Syde1 Tac1 Tac3
Tac4 Tacr1 Tacr2 Tacr3 Tmprss12 Ube2b Vegfa Vip Wnt4 Wnt5a Wt1 Ythdc2 Zfpm2 Zp3 Zp4

GO term: positive regulation of reproductive process
Any process that activates or increases the frequency, rate or extent of reproductive process.
Identifier: GO:2000243
Parent terms: is a positive regulation of biological process; is a regulation of reproductive process
Regulates: positively regulates reproductive process
Child terms with annotated genes: positive regulation of meiotic cell cycle (40); positive regulation of ovulation (2); positive regulation of oocyte development (3); positive regulation of penile erection (11); prostate induction (1); positive regulation of epithelial cell proliferation involved in prostate gland development (3); positive regulation of oocyte maturation (4); positive regulation of trophoblast cell migration (7); positive regulation of flagellated sperm motility (16); positive regulation of male mating behavior (2); positive regulation of sperm capacitation (2); positive regulation of meiotic DNA double-strand break formation (1); positive regulation of establishment of Sertoli cell barrier (3); positive regulation of meiotic chromosome separation (1); positive regulation of fertilization (6); positive regulation of gonad development (14); positive regulation of male germ cell proliferation (3); positive regulation of acrosome reaction (11); positive regulation of acrosomal vesicle exocytosis (2); positive regulation of antral ovarian follicle growth (2)
